GO term: vitamin-K-epoxide reductase (warfarin-sensitive) activity
Species: Mus musculus
Database: Gene Ontology annotations
Description: Catalysis of the reaction: phylloquinol + a protein with a disulfide bond = phylloquinone + a protein with reduced L-cysteine residues.
Identifier: GO:0047057
Parent terms: is a oxidoreductase activity, acting on CH or CH2 groups, disulfide as acceptor
Aspect: molecular function
Evidence codes: IBA biological aspect of ancestor; IDA direct assay; IEA electronic annotation; IGI genetic interaction; IMP mutant phenotype; ISO sequence orthology

Genes annotated directly (2):
- Vkorc1 (vitamin K epoxide reductase complex, subunit 1): contributes to, ISO | enables, IDA PMID:15879509; IMP (part of vitamin K metabolic process; occurs in endoplasmic reticulum lumen) PMID:23928358; IEA; IBA; 2 more
- Vkorc1l1 (vitamin K epoxide reductase complex, subunit 1-like 1): enables, IDA PMID:23928358; IGI with Vkorc1 (part of vitamin K metabolic process; occurs in endoplasmic reticulum membrane) PMID:23928358; IEA; IBA; 1 more
